microRNA set: ACTA1
Species: Homo sapiens
Database: miEAA, NPInter mature

microRNAs (55):
hsa-miR-103a-2-5p, hsa-miR-1200, hsa-miR-122-3p, hsa-miR-1236-3p, hsa-miR-1248, hsa-miR-1250-5p, hsa-miR-1253, hsa-miR-1294, hsa-miR-1297, hsa-miR-1301-3p, hsa-miR-136-3p, hsa-miR-141-3p, hsa-miR-155-3p, hsa-miR-191-3p, hsa-miR-200a-3p, hsa-miR-202-3p, hsa-miR-2054, hsa-miR-22-3p, hsa-miR-223-3p, hsa-miR-26a-2-3p, hsa-miR-26b-3p, hsa-miR-297, hsa-miR-3065-3p, hsa-miR-3127-5p, hsa-miR-3148,
hsa-miR-3149, hsa-miR-3158-3p, hsa-miR-3171, hsa-miR-372-3p, hsa-miR-382-3p, hsa-miR-4251, hsa-miR-4324, hsa-miR-495-3p, hsa-miR-498-5p, hsa-miR-520d-3p, hsa-miR-524-3p, hsa-miR-548c-3p, hsa-miR-548k, hsa-miR-561-3p, hsa-miR-567, hsa-miR-569, hsa-miR-574-3p, hsa-miR-587, hsa-miR-592, hsa-miR-597-5p, hsa-miR-608, hsa-miR-646, hsa-miR-649, hsa-miR-652-3p, hsa-miR-675-3p,
hsa-miR-7-1-3p, hsa-miR-7-2-3p, hsa-miR-877-3p, hsa-miR-892a, hsa-miR-98-5p
